Gene set: TG(20:2n6/20:3n6/22:4(7Z,10Z,13Z,16Z))
Species: Homo sapiens
Database: Harmonizome dataset HMDB Metabolites of Enzymes
Link: http://www.hmdb.ca/metabolites/HMDB53502
Set type: metabolite
Association: protein-metabolite associations by manual literature curation
Measurement: association by literature curation

Genes (34):
PNLIPRP1, APOA1, MOGAT1, PLB1, PNPLA3, LIPG, CETP, PNLIP, MTTP, DGAT2, MOGAT2, LIPC, CD36, APOA4, APOA5, DGAT1, CES1, CEL, P4HB, LPL, APOC3, PNPLA4, MOGAT3, PNLIPRP2, APOE,
CPT2, LIPE, CPT1B, LIPA, APOB, LIPF, SLC27A1, CPT1A, MGLL
